Relations of Homo sapiens BPIFB6 in MSigDB transcription factor motif sets, through Pathway Commons

BPIFB6 has its expression controlled by NKX2-1.